# cellular response to interleukin-4

Organism: Homo sapiens
Source: Gene Ontology annotations
Aspect: biological process
Evidence codes: IDA direct assay; IEA electronic annotation; IEP expression pattern; ISS sequence or structural similarity; NAS non-traceable author statement

Any process that results in a change in state or activity of a cell (in terms of movement, secretion, enzyme production, gene expression, etc.) as a result of an interleukin-4 stimulus.

Genes annotated directly (13):
- ADAMTS13 (ADAM metallopeptidase with thrombospondin type 1 motif 13): involved in, IEA
- DCSTAMP (dendrocyte expressed seven transmembrane protein): involved in, IDA PMID:15601667
- GATA3 (GATA binding protein 3): involved in, IEP PMID:20554961
- IL20RA (interleukin 20 receptor subunit alpha): involved in, NAS PMID:35054813
- IL20RB (interleukin 20 receptor subunit beta): involved in, NAS PMID:35054813
- IL22RA1 (interleukin 22 receptor subunit alpha 1): involved in, NAS PMID:35054813
- IL24 (interleukin 24): involved in, NAS PMID:35054813; IEA
- LEF1 (lymphoid enhancer binding factor 1): involved in, IDA PMID:18579517
- RUFY4 (RUN and FYVE domain containing 4): involved in, IDA PMID:26416964; IEA
- SHPK (sedoheptulokinase): involved in, ISS; IEA
- TCF7 (transcription factor 7): involved in, IDA PMID:18579517
- XBP1 (X-box binding protein 1): involved in, ISS
- XCL1 (X-C motif chemokine ligand 1): involved in, ISS

Complexes and other annotated entities (2):
- Interleukin-24 receptor-ligand complex, type 2: involved in, NAS PMID:35054813
- Interleukin-24 receptor-ligand complex, type 1: involved in, NAS PMID:35054813

Further genes annotated to more specific terms (8):
IL13RA1, IL2RG, IL4, IL4R, JAK1, JAK3, STAT5A, STAT6

Identifier: GO:0071353
Synonyms: cellular response to IL-4
Parent terms: is a response to interleukin-4; is a cellular response to cytokine stimulus
Child terms with annotated genes: interleukin-4-mediated signaling pathway (8)
